TIGD7 (tigger transposable element derived 7)
Homo sapiens, ChEA3 tissue library, colon

Content: genes co-expressed with the factor in samples of this tissue

Co-expressed genes (300):
NF1P10, USP27X, RP11-293B20.2, RPL12P35, RP11-288G3.3, PM20D1, E2F3P1, ASLP1, PPP6C, RP11-214N16.2, ZFP69B, PDC, CHCHD4P4, LRTM1, IGKV1-37, RP5-1055C14.6, RP11-445P17.5, OR7E43P, OR1A2, SPATA31B1P, RP11-629P16.1, FRG1GP, RP11-365O16.5, RP11-111K18.1, CTB-70D19.1,
CYCSP35, TSSK1B, APOBEC3D, CNKSR2, CALHM1, RP11-46A10.6, RP11-536P16.5, TUB, CH507-42P11.1, CFAP119, LRRN3, CLIC4P1, CHST10, LIMS1, SLAIN1, ZNF300, IGKV1-9, BIN2P2, ZNF420, RP11-161H23.8, SDCBPP2, RWDD2A, RGS4, ELOVL2, ANXA2P1,
CDIP1, CCL26, KCNH7, JAZF1, DENND5A, TSPAN2, GOLGA8O, ZBTB34, ANP32BP1, HEY2, LCAT, TMX4, PKIA, TTC39C, AL356053.1, TRBV2, ZNF582, ST20, AMIGO1, SNAP25, MED10, DNASE1, SYT9, ZBTB8OSP2, ACTG1P20,
KRTAP10-12, UCHL1, RENBP, RPL12P44, MARCHF4, MXRA7, CFL2, GALR3, NRSN2, ESPNP, SLC66A3, EPHA8, RP11-289I10.2, EHD3, NEXN, LA16C-60G3.8, AIDA, ANAPC13, GNAS, PKMP5, UBQLN2, BARHL2, TRAF6P1, VN1R108P, RPL7P59,
ZNF132, KDM4D, ZNF212, GALK1, RP11-810K23.10, RIC8B, GABBR2, STXBP1, GINM1, BACH2, NXPH1, FKBP7, SLC71A1, SCPEP1, DHX29, RP11-810K23.7, RP11-17M15.4, EDEM2, BPGM, TUBG1P, SAXO6, RPS15AP36, NDUFAF7, NUDT11, RNF24,
ZMAT5, IGLV3-22, DEGS1, COL26A1, TXNDC9, PHF21A, CTAG2, PPP3CC, RAB8B, ENSA, GPSM1, SLC6A16, IGKV1OR9-2, PVRIG2P, PPP4R1L, AC006509.7, RIMKLB, PURG, C8orf88, ZNF134, MTCO2P16, HHEX, HOXC12, AC005682.6, RB1,
LRRC63, NF1P7, LYSMD2, CUL2, ETAA1, BARX1, GTF2H1, RP11-810K23.9, FERMT2, AGTRAP, CDKN2D, GTF2IP6, PPM1N, ZFP28, QPCT, KRT84, CUL4B, GAPDHP63, BNIP3P17, HTATSF1P1, FAM171B, RNF216P1, MTATP6P16, TMEM183AP1, KRT18P58,
PTP4A2P2, RP11-686D22.3, GPC4, ATL1, STX2, GGA2, GTF2IP4, ZNF853, TSGA10IP, LRRC4C, CKM, POGLUT3, NF1P4, MANSC4, STK40, IGKV1D-16, RP11-536C10.20, MAP7D2, TSLIG2, IGKV1-8, RBMS1, RTL8B, MED15P1, RP11-347J14.4, BIVM,
KDSR, TENM2, HDAC5, EMC7, ARL8A, RAB9B, NEUROD2, KNOP1P3, RP11-617J18.1, RPS11P1, CYP2U1, NUDT6, RP11-529H22.1, MED31, ERCC3, PHC1, ATP11C, SLC49A3, PIP4P2, GPC5, CD302, GJD2, RAD23BP1, IKBKG, MSRB3,
PHF8, LEF1, IKBKB, SENP7, APBB1, H2BW2, TMEM35A, LDOC1, SPATC1L, COMMD2, BNIP3L, CAP2, PBX3, KCTD2, DCLK2, IGLV3-27, ABHD4, KRTAP19-3, ATP6V1G2, SINHCAFP3, RECK, AP1S2, KRT37, OPRL1, WNT1,
MRAS, IFI27L2, NRP2, ATP6V1C1, NPEPL1, RP11-419M24.5, PPP1R12BP1, LIN7A, TEAD1, ZNF510, RP11-66N11.6, HAO2, RBPJ, PCDHA5, E2F7, UBE2B, RHOQ, EPDR1, MRPL32, KLHL20, RBM11, CRNKL1, TERF2IP, ERHP1, KPNA3,
PPP1R18, RP13-150K15.1, RP11-452G18.2, GRAP, SELENOT, CTB-75G16.1, POMC, TCEAL1, DRP2, DAPL1, AMER1, UBE2R2, U47924.6, ANXA6, AGTR1, BICD2, BST1, PRAF2, SEC63P1, WASF3, CHST14, SEPTIN7, NME4, DCAF5, C5orf15
